# Longdaysin

Organism: Homo sapiens
Source: Probes & Drugs

Targets (8):
- CCNH (cyclin H): biochemical pActivity 4.5
- CDK2 (cyclin dependent kinase 2): biochemical pActivity 4.89
- CDK7 (cyclin dependent kinase 7): biochemical pActivity 4.5
- CSNK1A1 (casein kinase 1 alpha 1): biochemical pActivity 4.92
- CSNK1D (casein kinase 1 delta): biochemical pActivity 4.92
- MAPK1 (mitogen-activated protein kinase 1): biochemical pActivity 4.23
- MAPK8 (mitogen-activated protein kinase 8): biochemical pActivity 4.04
- MNAT1 (MNAT1 component of CDK activating kinase): biochemical pActivity 4.5
